Organism: Caenorhabditis elegans
Source: Alliance of Genome Resources curated wild-type expression

Genes expressed here (5):
- cnd-1 (Neurogenic differentiation factor 1): (Nematoda Life Stage, in situ reporter) PMID:10976055
- egl-18 (Putative transcription factor egl-18): (Nematoda Life Stage, in situ reporter) PMID:11532911
- elt-6 (Transcription factor elt-6): (Nematoda Life Stage, in situ reporter) PMID:11532911
- hlh-2 (Helix-loop-helix protein hlh-2): (Nematoda Life Stage, immunohistochemistry) PMID:9187144
- ten-1 (EGF-like domain-containing protein;Teneurin-1;Tox-GHH domain-containing protein): (Nematoda Life Stage, in situ reporter) PMID:15936327

Structure: ABprpppaa
embryonic cell
Identifier: WBbt:0006552
Parent terms: is a embryonic cell
